autosomal dominant intellectual developmental disorder 5
Homo sapiens, DISEASES (Jensen lab), knowledge channel; confidence from 1 to 5

An autosomal dominant intellectual developmental disorder that has material basis in an autosomal dominant mutation of the SYNGAP1 gene on chromosome 6p21.32.

Identifier: DOID:0070035
Synonyms: autosomal dominant mental retardation 5; autosomal dominant non-syndromic intellectual disability 5; INTELLECTUAL DISABILITY, AUTOSOMAL DOMINANT 5; MRD5; SYNGAP1-RELATED CONDITION; SYNGAP1-RELATED DEVELOPMENTAL AND EPILEPTIC ENCEPHALOPATHY
Parent terms: is a autosomal dominant intellectual developmental disorder

Genes annotated directly (1):
- SYNGAP1 (synaptic Ras GTPase activating protein 1): confidence 5, MedlinePlus
